GO term: nephrogenic mesenchyme morphogenesis
Species: Mus musculus
Database: Gene Ontology annotations
Description: The process in which the anatomical structures of a nephrogenic mesenchymal tissue are generated and organized. Nephrogenic mesenchyme is the tissue made up of loosely connected mesenchymal cells in the nephron.
Identifier: GO:0072134
Parent terms: is a kidney mesenchyme morphogenesis; part of nephrogenic mesenchyme development
Aspect: biological process
Evidence codes: IGI genetic interaction; IMP mutant phenotype

Genes annotated directly (2):
- Bmp7 (bone morphogenetic protein 7): involved in, IGI with Smad4 PMID:15342483
- Smad4 (SMAD family member 4): involved in, IMP PMID:15342483
